PMC4521181-oncsis201520x8.pdf-29-TBX18 TBX18
Homo sapiens, Enrichr library Rummagene transcription factors

Study: PMC4521181
Set type: gene sets mined from supplementary tables of open-access papers
Resource: https://rummagene.com/

Genes (74):
ANGEL2 MAU2 H2BC13 PLEKHA3 ADRA2A DRD4 SOCS3 NID2 IFT46 MEX3C DHX57 ADCY8 HUNK PGAM4 TPR NUDT3 LRRN4 BTBD7 BPIFA1 MED17 SUGP1 OGA QSOX1 HRH1 CALHM1
NUP160 GYS2 POGLUT2 ZYG11A NUP35 ZNF536 PDGFA PGAM1 GASK1B PI4K2A CNN2 CCDC43 MFAP4 NSMCE4A EIF5B SKP2 SUPT4H1 LENG1 KLK6 MED13L LMNA NACC1 LEFTY2 MDK PRRT3
XPNPEP3 HMGXB4 ZNF780A CEP95 PARM1 ADHFE1 ZNF780B TBCEL RALY DACT1 FAM89B SLC6A8 GRWD1 LUC7L3 CMTM6 WIPF2 MAS1 ZMYND11 LYZL4 OR8D2 PHC3 RSPH9 CHRM5 KREMEN1
